Organism: Mus musculus
Source: miEAA, GO Annotations indirect mature

microRNAs (5):
mmu-miR-106b-5p mmu-miR-17-5p mmu-miR-181a-5p mmu-miR-20a-5p mmu-miR-301b-3p

microRNA set: positive regulation of cardiac neural crest cell migration involved in outflow tract morphogenesis (GO:1905312)
